Organism: Homo sapiens
Source: DSigDB
Evidence: approved drug, PubChem bioassay activity

Targets (6):
- CYP1A2 (cytochrome P450 family 1 subfamily A member 2)
- CYP2C19 (cytochrome P450 family 2 subfamily C member 19)
- CYP2C9 (cytochrome P450 family 2 subfamily C member 9)
- CYP2D6 (cytochrome P450 family 2 subfamily D member 6 (gene/pseudogene))
- CYP3A4 (cytochrome P450 family 3 subfamily A member 4)
- SLC6A9 (solute carrier family 6 member 9): IC50 31.6 uM

Compound: glycine
